Organism: Homo sapiens
Source: Harmonizome dataset CCLE Cell Line Gene Mutation Profiles
Set type: cell line
Association: gene-cell line associations by mutation of gene in cell line
Measurement: gene mutation by hybrid capture sequencing

Genes (78):
- ILK (integrin linked kinase)
- NCAM1 (neural cell adhesion molecule 1)
- NAV3 (neuron navigator 3)
- PRKDC (protein kinase, DNA-activated, catalytic subunit)
- RNASEL (ribonuclease L)
- ATRX (ATRX chromatin remodeler)
- DACH1 (dachshund family transcription factor 1)
- GRIA3 (glutamate ionotropic receptor AMPA type subunit 3)
- MLLT6 (MLLT6, PHD finger containing)
- H4C9 (H4 clustered histone 9)
- RPS6KL1 (ribosomal protein S6 kinase like 1)
- ITPR2 (inositol 1,4,5-trisphosphate receptor type 2)
- KSR1 (kinase suppressor of ras 1)
- CNTN5 (contactin 5)
- BTG1 (BTG anti-proliferation factor 1)
- MCM3AP-AS1 (MCM3AP antisense RNA 1)
- MYH9 (myosin heavy chain 9)
- BCR (BCR activator of RhoGEF and GTPase)
- MAP3K1 (mitogen-activated protein kinase kinase kinase 1)
- ADGRG4 (adhesion G protein-coupled receptor G4)
- MAML3 (mastermind like transcriptional coactivator 3)
- CEP43 (centrosomal protein 43)
- MYH11 (myosin heavy chain 11)
- MAP3K14 (mitogen-activated protein kinase kinase kinase 14)
- ETV1 (ETS variant transcription factor 1)
- PDZRN4 (PDZ domain containing ring finger 4)
- NFIA (nuclear factor I A)
- IL21R (interleukin 21 receptor)
- TTN (titin)
- FBN1 (fibrillin 1)
- NR1H2 (nuclear receptor subfamily 1 group H member 2)
- PAX3 (paired box 3)
- DDR2 (discoidin domain receptor tyrosine kinase 2)
- FOXP1 (forkhead box P1)
- CLTCL1 (clathrin heavy chain like 1)
- RECQL4 (RecQ like helicase 4)
- PPP1R3A (protein phosphatase 1 regulatory subunit 3A)
- CASP4 (caspase 4)
- FLI1 (Fli-1 proto-oncogene, ETS transcription factor)
- HIF1A (hypoxia inducible factor 1 subunit alpha)
- NRBP2 (nuclear receptor binding protein 2)
- KLK7 (kallikrein related peptidase 7)
- KAT6B (lysine acetyltransferase 6B)
- NEK1 (NIMA related kinase 1)
- TRIM33 (tripartite motif containing 33)
- STRADB (STE20 related adaptor beta)
- LMO1 (LIM domain only 1)
- ADGRB3 (adhesion G protein-coupled receptor B3)
- CDK11B (cyclin dependent kinase 11B)
- ADAM28 (ADAM metallopeptidase domain 28)
- GRK3 (G protein-coupled receptor kinase 3)
- FMN2 (formin 2)
- AKAP12 (A-kinase anchoring protein 12)
- PGGT1B (protein geranylgeranyltransferase type I subunit beta)
- MSN (moesin)
- TP53 (tumor protein p53)
- NEK3 (NIMA related kinase 3)
- DNAH8 (dynein axonemal heavy chain 8)
- STK31 (serine/threonine kinase 31)
- CACNB2 (calcium voltage-gated channel auxiliary subunit beta 2)
- KDM6A (lysine demethylase 6A)
- NPR1 (natriuretic peptide receptor 1)
- NIN (ninein)
- HNF1A (HNF1 homeobox A)
- AAK1 (AP2 associated kinase 1)
- LRP1B (LDL receptor related protein 1B)
- GUCY2C (guanylate cyclase 2C)
- THBS3 (thrombospondin 3)
- VEGFC (vascular endothelial growth factor C)
- CREBBP (CREB binding lysine acetyltransferase)
- TLK1 (tousled like kinase 1)
- ASPH (aspartate beta-hydroxylase)
- TWF1 (twinfilin actin binding protein 1)
- EDNRB (endothelin receptor type B)
- MAF (MAF bZIP transcription factor)
- TMEM123 (transmembrane protein 123)
- FGFR3 (fibroblast growth factor receptor 3)
- TXK (TXK tyrosine kinase)

Gene list: 59M
